Organism: Homo sapiens
Source: DSigDB
Evidence: ChEMBL activity

Targets (2):
- AQP4 (aquaporin 4)
- CA12 (carbonic anhydrase 12)

Compound: ethoxzolamide
